# Glycerophospholipase Activity (GO:0004620)

Organism: Homo sapiens
Source: Enrichr library GO Molecular Function 2026
Set type: genes annotated to a Gene Ontology molecular function
Resource: http://www.geneontology.org/

Genes (66):
- ABHD3 (abhydrolase domain containing 3, phospholipase)
- PLB1 (phospholipase B1)
- PNPLA8 (patatin like domain 8, phospholipase A2)
- SACK1B (scaffolding CK1 anchoring protein B)
- ABHD16B (abhydrolase domain containing 16B)
- PLA2G4F (phospholipase A2 group IVF)
- NOTUM (notum, palmitoleoyl-protein carboxylesterase)
- PLAAT3 (phospholipase A and acyltransferase 3)
- PLCB3 (phospholipase C beta 3)
- DDHD1 (DDHD domain containing 1)
- PLA2G2C (phospholipase A2 group IIC)
- PLA2G4A (phospholipase A2 group IVA)
- PLAAT1 (phospholipase A and acyltransferase 1)
- PLA2G4B (phospholipase A2 group IVB)
- PLA2G4E (phospholipase A2 group IVE)
- PLA2G6 (phospholipase A2 group VI)
- PLCB2 (phospholipase C beta 2)
- GDPD2 (glycerophosphodiester phosphodiesterase domain containing 2)
- LYPLA1 (lysophospholipase 1)
- PLD2 (phospholipase D2)
- PLCE1 (phospholipase C epsilon 1)
- PLA2G4C (phospholipase A2 group IVC)
- PLCL1 (phospholipase C like 1 (inactive))
- ABHD16A (abhydrolase domain containing 16A, phospholipase)
- LIPC (lipase C, hepatic type)
- PLAAT2 (phospholipase A and acyltransferase 2)
- PDIA3 (protein disulfide isomerase family A member 3)
- PLA2G2A (phospholipase A2 group IIA)
- GDPD5 (glycerophosphodiester phosphodiesterase domain containing 5)
- PLD1 (phospholipase D1)
- PLAAT5 (phospholipase A and acyltransferase 5)
- GPLD1 (glycosylphosphatidylinositol specific phospholipase D1)
- PNPLA4 (patatin like domain 4, phospholipase and triacylglycerol lipase)
- ABHD8 (abhydrolase domain containing 8)
- PLCB4 (phospholipase C beta 4)
- PRDX6 (peroxiredoxin 6)
- PITPNM3 (PITPNM family member 3)
- SEC23IP (SEC23 interacting protein)
- PLBD1 (phospholipase B domain containing 1)
- PLCG1 (phospholipase C gamma 1)
- PLCB1 (phospholipase C beta 1)
- LIPI (lipase I)
- OC90 (otoconin 90)
- PNPLA2 (patatin like domain 2, triacylglycerol lipase)
- ABHD5 (abhydrolase domain containing 5, lysophosphatidic acid acyltransferase)
- PLA2G12A (phospholipase A2 group XIIA)
- PNPLA3 (patatin like domain 3, 1-acylglycerol-3-phosphate O-acyltransferase)
- PLA2G1B (phospholipase A2 group IB)
- LPL (lipoprotein lipase)
- LIPG (lipase G, endothelial type)
- PLA2G2D (phospholipase A2 group IID)
- PLA2G10 (phospholipase A2 group X)
- ABHD12 (abhydrolase domain containing 12, lysophospholipase)
- PLAAT4 (phospholipase A and acyltransferase 4)
- PLCG2 (phospholipase C gamma 2)
- LIPH (lipase H)
- PNPLA6 (patatin like domain 6, lysophospholipase)
- PLA2G2E (phospholipase A2 group IIE)
- PLA2G4D (phospholipase A2 group IVD)
- DDHD2 (DDHD domain containing 2)
- PLA2G7 (phospholipase A2 group VII)
- PNLIPRP2 (pancreatic lipase related protein 2 (gene/pseudogene))
- PLA2G5 (phospholipase A2 group V)
- PLA2G3 (phospholipase A2 group III)
- PLA2G2F (phospholipase A2 group IIF)
- PLA2G15 (phospholipase A2 group XV)
